Organism: Gallus gallus
Source: Gene Ontology annotations
Aspect: biological process
Evidence codes: IDA direct assay

Genes annotated directly (1):
- IFNLR1 (interferon lambda receptor 1): involved in, IDA PMID:24371053

Further genes annotated to more specific terms (1):
INFG

GO term: response to type III interferon
Any process that results in a change in state or activity of a cell or an organism (in terms of movement, secretion, enzyme production, gene expression, etc.) as a result of a type III interferon stimulus. Interferon lambda is the only member of the type III interferon found so far.
Identifier: GO:0034342
Synonyms: response to type III IFN
Parent terms: is a response to cytokine; part of innate immune response
Child terms with annotated genes: cellular response to type III interferon (1)
